Organism: Mus musculus
Source: Gene Ontology annotations
Aspect: biological process
Evidence codes: IEA electronic annotation; ISO sequence orthology; ISS sequence or structural similarity

Genes annotated directly (6):
- Avpr1a (arginine vasopressin receptor 1A): involved in, ISO; IEA
- Avp (arginine vasopressin): involved in, ISO; IEA
- Glra1 (glycine receptor, alpha 1 subunit): involved in, ISS; IEA; ISO
- Hcrt (hypocretin): involved in, ISO; IEA
- Grp (gastrin releasing peptide): involved in, ISS; ISO
- Mtnr1b (melatonin receptor 1B): involved in, ISO

Further genes annotated to more specific terms (5):
- Cntnap2 (contactin associated protein-like 2)
- Gpr35 (G protein-coupled receptor 35)
- Kcnc4 (potassium voltage gated channel, Shaw-related subfamily, member 4)
- Npy2r (neuropeptide Y receptor Y2)
- Pyy (peptide YY)

GO term: negative regulation of transmission of nerve impulse
Any process that stops, prevents, or reduces the frequency, rate or extent of transmission of a nerve impulse, the sequential electrochemical polarization and depolarization that travels across the membrane of a neuron in response to stimulation.
Identifier: GO:0051970
Synonyms: down regulation of transmission of nerve impulse; down-regulation of transmission of nerve impulse; downregulation of transmission of nerve impulse; negative regulation of conduction of nerve impulse
Parent terms: is a negative regulation of cell communication; is a negative regulation of nervous system process; is a regulation of transmission of nerve impulse
Regulates: negatively regulates transmission of nerve impulse
Child terms with annotated genes: negative regulation of neuronal action potential (5)
